# RP11-356K23.1

Organism: Homo sapiens
Source: miEAA, NPInter mature

microRNAs (2):
- hsa-miR-221-3p
- hsa-miR-665
